positive regulation of phenotypic switching
Mus musculus, Gene Ontology annotations

Any process that activates or increases the frequency, rate or extent of phenotypic switching.

Identifier: GO:1900241
Synonyms: up regulation of phenotypic switching; up-regulation of phenotypic switching; upregulation of phenotypic switching
Parent terms: is a positive regulation of cellular process; is a regulation of phenotypic switching
Regulates: positively regulates phenotypic switching
Aspect: biological process
Evidence codes: IEA electronic annotation; ISO sequence orthology

Genes annotated directly (1):
- Sod2 (superoxide dismutase 2, mitochondrial): involved in, IEA; ISO
